nemaline myopathy 5C
Xenopus tropicalis, Alliance of Genome Resources disease annotations

A nemaline myopathy that has material basis in autosomal dominant inheritance of a homozygous or compound heterozygous mutation in the TNNT1 gene on chromosome 19q13.

Identifier: DOID:0081375
Synonyms: NEM5C; NEMALINE MYOPATHY 5C, AUTOSOMAL DOMINANT
Parent terms: is a autosomal dominant disease; is a nemaline myopathy 5
Evidence codes: IEA electronic annotation

Associated genes (1):
- tnnt1 (troponin T1, slow skeletal type): implicated via orthology, IEA based on TNNT1 (Hsa)
